Kinase: PDGFRB (platelet derived growth factor receptor beta)
Species: Homo sapiens
Database: KEA3, Cheng.PPI library
Content: binding partners compiled by Cheng and colleagues

Interacting proteins (81):
- ARAF (A-Raf proto-oncogene, serine/threonine kinase)
- ATP6V0C (ATPase H+ transporting V0 subunit c)
- BAG1 (BAG cochaperone 1)
- CBL (Cbl proto-oncogene)
- COPA (coat protein complex I subunit alpha)
- COPB1 (coat protein complex I subunit beta 1)
- CRK (CRK proto-oncogene, adaptor protein)
- EGFR (epidermal growth factor receptor)
- EIF2AK2 (eukaryotic translation initiation factor 2 alpha kinase 2)
- ERRFI1 (ERBB receptor feedback inhibitor 1)
- ETV6 (ETS variant transcription factor 6)
- FYN (FYN proto-oncogene, Src family tyrosine kinase)
- GAB1 (GRB2 associated binding protein 1)
- GRB10 (growth factor receptor bound protein 10)
- GRB14 (growth factor receptor bound protein 14)
- GRB2 (growth factor receptor bound protein 2)
- GRB7 (growth factor receptor bound protein 7)
- GRK2 (G protein-coupled receptor kinase 2)
- IRF8 (interferon regulatory factor 8)
- ITGB3 (integrin subunit beta 3)
- JAK1 (Janus kinase 1)
- JAK2 (Janus kinase 2)
- KRTAP4-12 (keratin associated protein 4-12)
- NCK1 (NCK adaptor protein 1)
- NCK2 (NCK adaptor protein 2)
- NEDD4 (NEDD4 E3 ubiquitin protein ligase)
- NHERF1 (NHERF family PDZ scaffold protein 1)
- NHERF2 (NHERF family PDZ scaffold protein 2)
- PDAP1 (PDGFA associated protein 1)
- PDCD6IP (programmed cell death 6 interacting protein)
- PDGFB (platelet derived growth factor subunit B)
- PDGFD (platelet derived growth factor D)
- PDGFRA (platelet derived growth factor receptor alpha)
- PIK3C2B (phosphatidylinositol-4-phosphate 3-kinase catalytic subunit type 2 beta)
- PIK3CA (phosphatidylinositol-4,5-bisphosphate 3-kinase catalytic subunit alpha)
- PIK3R1 (phosphoinositide-3-kinase regulatory subunit 1)
- PIK3R2 (phosphoinositide-3-kinase regulatory subunit 2)
- PIK3R3 (phosphoinositide-3-kinase regulatory subunit 3)
- PLCG1 (phospholipase C gamma 1)
- PRDX2 (peroxiredoxin 2)
- PTEN (phosphatase and tensin homolog)
- PTK2 (protein tyrosine kinase 2)
- PTPN1 (protein tyrosine phosphatase non-receptor type 1)
- PTPN11 (protein tyrosine phosphatase non-receptor type 11)
- PTPN12 (protein tyrosine phosphatase non-receptor type 12)
- PTPN2 (protein tyrosine phosphatase non-receptor type 2)
- PTPN22 (protein tyrosine phosphatase non-receptor type 22)
- PTPN6 (protein tyrosine phosphatase non-receptor type 6)
- PTPRB (protein tyrosine phosphatase receptor type B)
- PTPRC (protein tyrosine phosphatase receptor type C)
- PTPRE (protein tyrosine phosphatase receptor type E)
- PTPRG (protein tyrosine phosphatase receptor type G)
- PTPRJ (protein tyrosine phosphatase receptor type J)
- PTPRK (protein tyrosine phosphatase receptor type K)
- PTPRO (protein tyrosine phosphatase receptor type O)
- PTPRR (protein tyrosine phosphatase receptor type R)
- RAF1 (Raf-1 proto-oncogene, serine/threonine kinase)
- RASA1 (RAS p21 protein activator 1)
- S1PR1 (sphingosine-1-phosphate receptor 1)
- SALL1 (spalt like transcription factor 1)
- SCN9A (sodium voltage-gated channel alpha subunit 9)
- SH2B2 (SH2B adaptor protein 2)
- SH3KBP1 (SH3 domain containing kinase binding protein 1)
- SHC1 (SHC adaptor protein 1)
- SLA (Src like adaptor)
- SNX1 (sorting nexin 1)
- SNX2 (sorting nexin 2)
- SNX4 (sorting nexin 4)
- SOCS1 (suppressor of cytokine signaling 1)
- SRC (SRC proto-oncogene, non-receptor tyrosine kinase)
- STAT1 (signal transducer and activator of transcription 1)
- STAT3 (signal transducer and activator of transcription 3)
- STAT5A (signal transducer and activator of transcription 5A)
- STAT5B (signal transducer and activator of transcription 5B)
- SYNGAP1 (synaptic Ras GTPase activating protein 1)
- TNK2 (tyrosine kinase non receptor 2)
- TYK2 (tyrosine kinase 2)
- VAV1 (vav guanine nucleotide exchange factor 1)
- VAV2 (vav guanine nucleotide exchange factor 2)
- VAV3 (vav guanine nucleotide exchange factor 3)
- YES1 (YES proto-oncogene 1, Src family tyrosine kinase)
